Organism: Mus musculus
Source: Enrichr library MGI Mammalian Phenotype Level 4 2024
Set type: genes associated with a phenotype
Resource: http://www.informatics.jax.org/

Genes (19):
Arsg, Caln1, Clcn7, Ctnnb1, Dgkb, Gabrb3, Gpt2, Kif3b, Mecp2, MIR199A2, Nrp2, Ptma, Rbfox3, Rere, Trp73, Tspan7, Xpo4, Zdhhc5, Zfp521

Gene set: Abnormal Hippocampus Neuron Morphology MP:0009939
